RIOK3 (RIO kinase 3)
Homo sapiens, KEA3, HIPPIE library

Content: binding partners from HIPPIE

Interacting proteins (29):
ARL1, BCL2L11, CASP10, CDC42, CREB3L3, ELAVL1, FBXO25, IFIH1, IRF3, MAGEA6, MMGT1, MOV10, MYO1C, OSBPL5, PAK2, PICALM, PSMB1, RUVBL2, SSR4, SUPT6H, TBK1, TM9SF4, TULP3, UBA1, UBE2N,
UBE2V1, XPO1, XRCC3, ZMAT3
